ZNF501 (zinc finger protein 501)
Homo sapiens, ChEA3 tissue library, urinary

Content: genes co-expressed with the factor in samples of this tissue

Co-expressed genes (300):
TIGD4, AC066615.1, GTF2A1L, RP11-731J8.1, RP4-700A9.1, GMCL1P2, ZBBX, KLHL2P1, MTND5P16, MSTN, GDI2P2, METTL18, PABPC1P7, RP11-142L1.3, RP11-392O18.2, RP11-157F20.1, RP11-453E17.4, NDUFB4P1, HSPA8P19, CBX5P1, NPM1P39, RP11-390G14.1, MTND5P25, RP11-341N2.5, EEF1B2P7,
HNRNPDLP2, MTATP8P1, MTND2P23, RP11-529H22.1, RP4-635A23.4, RP11-334A14.2, RP11-420C9.1, AC006994.3, AGGF1P3, PTGES3P2, KCTD8, AC140076.1, AC009302.2, RP11-366M4.11, RP11-580P21.1, RP11-568G11.4, VPS26BP1, MTND4P23, SERBP1P5, RP11-386I14.3, RP11-568K15.2, AC108868.3, YBX1P3, HSPE1P13, TBCAP3,
LYG2, MTCO1P46, PPP1R8P1, RP1-206D15.5, LRRC39, AC019070.1, AC006335.11, MTND2P14, RP11-311B14.1, TAFA1, ATP6V0E1P2, RP11-551G24.2, TRIM60P14, MORF4L1P1, DUTP1, TMPRSS11CP, RPL17P17, AC074367.1, SETP12, RPL21P32, PTPN2P1, VPS26AP1, RP11-588L15.1, RP11-537I16.2, AC068724.1,
NPM1P41, RP11-562I5.1, RP11-365D23.4, AC008074.5, RP11-382D8.3, RP11-739N20.3, PDC, RP11-545A16.3, DPRXP1, AC006994.1, LAMTOR5P1, MTAPP2, FTOP1, LRRC66, RPL21P23, RP11-690I21.1, FCF1P7, GAPDHP27, RP11-55C6.1, HMGN1P8, RPL23AP30, GAPDHP49, AC069063.2, CIR1P2, HSPE1P25,
RP11-50D9.4, AC097721.1, ELOCP19, AC016577.1, TXNP6, LRRIQ3, RP11-203F10.6, NDUFAF4P4, TPM3P7, CH17-13I23.1, SOHLH2, RP4-657E11.10, AC090960.1, COPS8P2, RP11-296O14.2, AC018463.4, RP11-384A12.1, FCF1P2, RP11-624D20.1, GAPDHP39, CALR4P, HNRNPA1P66, RP11-537E18.1, PTTG2, RP11-1008M1.1,
EIF2S2P5, RP5-837O21.2, RP11-231E6.3, RP11-343H5.4, MTND3P10, RP11-206F17.2, AC019097.7, FTH1P20, RP11-592P9.3, HTR5BP, RPSAP16, PJVK, HSPE1P19, EIF2S2P2, MYOZ2, SLC2A3P2, RP11-4K3__A.3, CETN4P, RP11-359I18.1, PRSS42P, NAP1L4P1, RPL6P2, RPL31P20, RP11-478C1.8, RP11-272L13.4,
HNRNPA1P39, RP11-341G5.2, RP11-641C17.2, UBE2V1P2, RP11-293K19.1, MTATP6P22, RP11-378J18.6, FAM204BP, AC007256.5, AGGF1P10, HSPA8P18, HNRNPA3P12, RP11-134N8.2, RP11-182I10.1, AC018892.3, RP11-488L18.6, C3orf49, RP11-225N10.3, PP2D1, RPL18AP7, GAPDHP33, RP11-255E6.5, RPL7P17, RAD51AP1P1, EFCAB7,
AC006427.2, AC104058.1, AC108938.3, SUMO1P2, SNX5P1, ZCWPW2, MTND1P34, RP11-641C17.4, EEF1B2P8, AC012065.5, RP11-430L17.1, MTND4P11, AC104651.3, RPL12P20, MIX23P3, MTND4LP13, BANF1P4, CFAP57, AL356289.1, NPM1P29, RP11-780M14.1, SETP10, RPL23AP40, PABPC1P1, RP11-315D13.1,
RP11-553P9.1, RP11-481N16.1, RPL7L1P9, TRIM42, HESX1, MTND2P29, RP11-330C7.3, ZBTB49, GS1-304P7.2, PLSCR2, RP11-201O14.1, WDR82P1, AXDND1, CDKL2, RP11-775J23.2, RPL23AP36, RLIMP2, CCDC121, CATSPERT, PDCD10, C1GALT1C1L, GAPDHP32, PDCL3P4, RPS26P15, EEF1A1P32,
RP11-312B8.2, RP11-420J11.1, RP5-966M1.7, AC007919.19, STX19, AC007016.3, MTND4P26, MICOS10P4, RP11-20I20.1, RP4-635A23.3, AC073069.2, FREM3, TRAM1L1, RP11-182I10.2, RP11-320P11.1, TBCAP2, AC073052.1, GBP7, SLC30A9, AK2P2, TRMT10A, RPS24P8, AC016909.2, RNFT1P2, RP11-144C15.2,
RP11-50D9.1, MRPS18AP1, RPL21P40, RPL23AP17, AC006026.1, RP11-360D2.2, AC104304.4, DNAJC19P5, RGPD4, RCHY1, CATSPERE, RP4-566D2.1, RP11-301G23.1, PRDX3P4, RPS12P5, SGO1P1, RPS3AP12, RP1-308E4.1, ATP1B1P1, HMGB3P14, SEPTIN14P4, RP11-218C23.1, RP5-1056L3.3, FCF1P8, FTH1P3,
HMGB3P9, RP11-211A18.2, APOBEC4, RP11-564A8.8, ALMS1P1, ABCA11P, RPL7L1P13, ZNF502, TEDDM1, LDHAL6EP, SPMIP2, AC009237.2, NDUFAF4P3, PREPL, RP11-216N14.7, RP11-305E17.4, RP11-475E11.2, RP11-767N6.2, ASB17, LHCGR, AC009948.7, KATNBL1P2, MTND5P5, ANXA2P1, DEFB122
